Organism: Homo sapiens
Source: Harmonizome dataset GeneRIF Biological Term Annotations
Set type: biological term
Association: gene-biological term associations from literature-supported statements describing functions of genes
Measurement: association by literature curation

Genes (7):
- TMPRSS6 (transmembrane serine protease 6)
- HK1 (hexokinase 1)
- EPO (erythropoietin)
- HAMP (hepcidin antimicrobial peptide)
- TNF (tumor necrosis factor)
- SLC40A1 (solute carrier family 40 member 1)
- HBG2 (hemoglobin subunit gamma 2)

Set: anemic
